GO term: melanosome membrane
Species: Drosophila melanogaster
Database: Gene Ontology annotations
Description: The lipid bilayer surrounding a melanosome.
Identifier: GO:0033162
Parent terms: is a pigment granule membrane; part of melanosome; part of chitosome
Aspect: cellular component
Evidence codes: IEA electronic annotation

Genes annotated directly (2):
- lovit (loss of visual transmission): located in, IEA
- Slc45-1 (Solute carrier family 45 member 1): located in, IEA
